# PREPL

Organism: Homo sapiens
Source: miEAA, NPInter mature

microRNAs (128):
- hsa-miR-106a-3p
- hsa-miR-1208
- hsa-miR-1226-3p
- hsa-miR-125a-3p
- hsa-miR-1269a
- hsa-miR-1270
- hsa-miR-1271-5p
- hsa-miR-1279
- hsa-miR-1283
- hsa-miR-1297
- hsa-miR-1305
- hsa-miR-135a-5p
- hsa-miR-135b-3p
- hsa-miR-137-3p
- hsa-miR-138-1-3p
- hsa-miR-141-3p
- hsa-miR-143-3p
- hsa-miR-148b-3p
- hsa-miR-155-3p
- hsa-miR-182-3p
- hsa-miR-183-3p
- hsa-miR-185-3p
- hsa-miR-192-3p
- hsa-miR-194-3p
- hsa-miR-196a-3p
- hsa-miR-199a-3p
- hsa-miR-199b-3p
- hsa-miR-19a-3p
- hsa-miR-19b-1-5p
- hsa-miR-19b-2-5p
- hsa-miR-200a-3p
- hsa-miR-200b-3p
- hsa-miR-200c-3p
- hsa-miR-205-3p
- hsa-miR-2052
- hsa-miR-2053
- hsa-miR-2054
- hsa-miR-21-3p
- hsa-miR-218-1-3p
- hsa-miR-222-3p
- hsa-miR-224-3p
- hsa-miR-26a-2-3p
- hsa-miR-26b-3p
- hsa-miR-27b-3p
- hsa-miR-28-3p
- hsa-miR-29a-3p
- hsa-miR-29b-1-5p
- hsa-miR-3065-3p
- hsa-miR-30a-3p
- hsa-miR-30b-3p
- hsa-miR-30c-1-3p
- hsa-miR-30d-3p
- hsa-miR-30e-3p
- hsa-miR-31-3p
- hsa-miR-3121-3p
- hsa-miR-3123
- hsa-miR-3128
- hsa-miR-3133
- hsa-miR-3137
- hsa-miR-3139
- hsa-miR-3143
- hsa-miR-3144-3p
- hsa-miR-3145-3p
- hsa-miR-3148
- hsa-miR-3152-3p
- hsa-miR-3163
- hsa-miR-3181
- hsa-miR-33a-3p
- hsa-miR-34a-3p
- hsa-miR-34b-3p
- hsa-miR-374a-3p
- hsa-miR-374b-3p
- hsa-miR-384
- hsa-miR-409-3p
- hsa-miR-411-3p
- hsa-miR-4253
- hsa-miR-4263
- hsa-miR-4288
- hsa-miR-429
- hsa-miR-4297
- hsa-miR-4302
- hsa-miR-4306
- hsa-miR-4307
- hsa-miR-432-3p
- hsa-miR-449a
- hsa-miR-449b-3p
- hsa-miR-449c-3p
- hsa-miR-466
- hsa-miR-485-3p
- hsa-miR-494-3p
- hsa-miR-501-3p
- hsa-miR-508-3p
- hsa-miR-512-3p
- hsa-miR-544a
- hsa-miR-548a-5p
- hsa-miR-548b-3p
- hsa-miR-548c-3p
- hsa-miR-548d-3p
- hsa-miR-548h-5p
- hsa-miR-548i
- hsa-miR-548j-5p
- hsa-miR-548n
- hsa-miR-548t-5p
- hsa-miR-548u
- hsa-miR-548w
- hsa-miR-556-3p
- hsa-miR-558
- hsa-miR-559
- hsa-miR-569
- hsa-miR-570-3p
- hsa-miR-580-3p
- hsa-miR-586
- hsa-miR-590-3p
- hsa-miR-620
- hsa-miR-622
- hsa-miR-624-3p
- hsa-miR-632
- hsa-miR-642a-5p
- hsa-miR-646
- hsa-miR-654-3p
- hsa-miR-708-3p
- hsa-miR-762
- hsa-miR-802
- hsa-miR-875-3p
- hsa-miR-921
- hsa-miR-934
- hsa-miR-944
- hsa-miR-96-3p
